Organism: Rattus norvegicus
Source: Gene Ontology annotations
Aspect: biological process
Evidence codes: IMP mutant phenotype

Genes annotated directly (1):
- Ghsr (growth hormone secretagogue receptor): involved in, IMP PMID:16873401

Further genes annotated to more specific terms (2):
Pawr Oxt

GO term: regulation of hindgut contraction
Any process that modulates the frequency, rate or extent of muscle contraction of the hindgut, the posterior part of the alimentary canal, including the rectum, and the large intestine.
Identifier: GO:0043134
Parent terms: is a regulation of smooth muscle contraction; is a regulation of digestive system process
Regulates: regulates hindgut contraction
Child terms with annotated genes: positive regulation of hindgut contraction (2)
